Organism: Homo sapiens
Source: Harmonizome dataset GeneRIF Biological Term Annotations
Set type: biological term
Association: gene-biological term associations from literature-supported statements describing functions of genes
Measurement: association by literature curation

Genes (20):
- GFAP (glial fibrillary acidic protein)
- EGFR (epidermal growth factor receptor)
- GRM5 (glutamate metabotropic receptor 5)
- CNTF (ciliary neurotrophic factor)
- LRRK2 (leucine rich repeat kinase 2)
- PSEN1 (presenilin 1)
- PROM1 (prominin 1)
- CSF3 (colony stimulating factor 3)
- GSK3B (glycogen synthase kinase 3 beta)
- APP (amyloid beta precursor protein)
- MAPT (microtubule associated protein tau)
- CTNNB1 (catenin beta 1)
- CXCL10 (C-X-C motif chemokine ligand 10)
- NES (nestin)
- SOX2 (SRY-box transcription factor 2)
- ARFGEF2 (ARF guanine nucleotide exchange factor 2)
- GDNF (glial cell derived neurotrophic factor)
- EGF (epidermal growth factor)
- AHSG (alpha 2-HS glycoprotein)
- TF (transferrin)

Set: subventricular
